Organism: Candida albicans SC5314
Source: Gene Ontology annotations
Aspect: molecular function
Evidence codes: IBA biological aspect of ancestor

Genes annotated directly (1):
- RRN3: enables, IBA

GO term: RNA polymerase I core binding
Binding to a RNA polymerase I core enzyme, a multisubunit eukaryotic nuclear RNA polymerase typically composed of seventeen subunits.
Identifier: GO:0001042
Parent terms: is a RNA polymerase core enzyme binding
